GO term: N-terminal peptidyl-aspartic acid acetylation
Species: Xenopus tropicalis
Database: Gene Ontology annotations
Description: The acetylation of the N-terminal aspartic acid of proteins; catalyzed by aspartate N-acetyltransferase.
Identifier: GO:0017190
Parent terms: is a N-terminal protein amino acid acetylation
Aspect: biological process
Evidence codes: ISS sequence or structural similarity

Genes annotated directly (1):
- naa20 (N(alpha)-acetyltransferase 20, NatB catalytic subunit): acts upstream of or within, ISS
